Organism: Danio rerio
Source: Gene Ontology annotations
Aspect: biological process
Evidence codes: IMP mutant phenotype; ISS sequence or structural similarity

Genes annotated directly (13):
- csf1rb (colony stimulating factor 1 receptor, b): acts upstream of or within, IMP PMID:35876681
- csf3a (colony stimulating factor 3 (granulocyte) a): acts upstream of or within, IMP PMID:24128862
- cyp2r1 (cytochrome P450 family 2 subfamily R member 1): acts upstream of or within, IMP PMID:26365513
- ifi30a (IFI30 lysosomal thiol reductase a): acts upstream of or within, IMP PMID:34301940
- ism1 (isthmin 1): acts upstream of or within, IMP PMID:29758043
- mettl3 (methyltransferase like 3): acts upstream of or within, IMP PMID:28869969
- rad51 (RAD51 recombinase): acts upstream of or within, IMP PMID:28512217
- slco2b1 (solute carrier organic anion transporter family, member 2B1): acts upstream of or within, IMP PMID:35924455
- tet2 (tet methylcytosine dioxygenase 2): acts upstream of or within, IMP PMID:34588613
- tfec (transcription factor EC): acts upstream of or within, IMP PMID:27402973
- vdra (vitamin D receptor a): acts upstream of or within, IMP PMID:27705794
- yjefn3 (YjeF N-terminal domain containing 3): involved in, IMP PMID:30705153
- ythdf2 (YTH N6-methyladenosine RNA binding protein F2): acts upstream of or within, IMP PMID:28869969 | involved in, ISS

GO term: hematopoietic stem cell proliferation
The expansion of a hematopoietic stem cell population by cell division. A hematopoietic stem cell is a stem cell from which all cells of the lymphoid and myeloid lineages develop.
Identifier: GO:0071425
Synonyms: hemopoietic stem cell proliferation
Parent terms: is a stem cell proliferation; part of hemopoiesis
